# rhombomere 3 morphogenesis

Organism: Mus musculus
Source: Gene Ontology annotations
Aspect: biological process
Evidence codes: IMP mutant phenotype

The process in which the anatomical structure of rhombomere 3 is generated and organized. Rhombomeres are transverse segments of the developing rhombencephalon. Rhombomeres are lineage restricted, express different genes from one another, and adopt different developmental fates. Rhombomeres are numbered in an anterior to posterior order.

Genes annotated directly (1):
- Hoxa2 (homeobox A2): acts upstream of or within, IMP PMID:10230789

Further genes annotated to more specific terms (1):
- Egr2 (early growth response 2)

Identifier: GO:0021658
Parent terms: is a rhombomere morphogenesis; part of rhombomere 3 development
Child terms with annotated genes: rhombomere 3 structural organization (1); rhombomere 3 formation (1)
